GO0090037 positive regulation of protein kinase c signaling cascade
Mus musculus, miEAA, miRWalk GO mature

microRNAs (5):
mmu-miR-150-5p, mmu-miR-16-5p, mmu-miR-20b-5p, mmu-miR-340-5p, mmu-miR-93-5p
